Disease: amelogenesis imperfecta type 3A
Species: Danio rerio
Database: Alliance of Genome Resources disease annotations
Description: An amelogenesis imperfecta type 3 that has material basis in heterozygous mutation in the FAM83H gene on chromosome 8q24.
Identifier: DOID:0110055
Synonyms: ADHCAI; AI3A; amelogenesis imperfecta, hypocalcification type, autosomal dominant; amelogenesis imperfecta hypomineralization type; amelogenesis imperfecta type IIIA; FAM83H-related condition
Parent terms: is a autosomal dominant disease; is a amelogenesis imperfecta type 3
Evidence codes: IEA electronic annotation

Associated genes (2):
- sack1hb (scaffolding CK1 anchoring protein Hb): implicated via orthology, IEA based on SACK1H (Hsa)
- sack1ha (scaffolding CK1 anchoring protein Ha): implicated via orthology, IEA based on SACK1H (Hsa)
